# regulation of non-canonical NF-kappaB signal transduction

Organism: Sus scrofa
Source: Gene Ontology annotations
Aspect: biological process
Evidence codes: IBA biological aspect of ancestor; IEA electronic annotation

Any process that modulates the frequency, rate or extent of the non-canonical NF-kappaB signaling cascade.

Genes annotated directly (5):
- AKIP1 (A-kinase interacting protein 1): involved in, IEA
- BCL3 (BCL3 transcription coactivator): involved in, IBA; IEA
- EDA (ectodysplasin A): involved in, IEA
- PTPN22 (protein tyrosine phosphatase non-receptor type 22): involved in, IBA; IEA
- RASSF2 (Ras association domain family member 2): involved in, IBA

Further genes annotated to more specific terms (46):
- ADGRG3 (adhesion G protein-coupled receptor G3)
- ADIPOR1 (adiponectin receptor 1)
- AGER (advanced glycosylation end-product specific receptor)
- APP (amyloid beta precursor protein)
- C1QTNF4 (C1q and TNF related 4)
- CCL19 (C-C motif chemokine ligand 19)
- CCN3 (cellular communication network factor 3)
- CPNE1 (copine 1)
- CYLD (CYLD lysine 63 deubiquitinase)
- DAB2IP (DAB2 interacting protein)
- DDX3X (DEAD-box helicase 3 X-linked)
- FBXW11 (F-box and WD repeat domain containing 11)
- FOXJ1 (forkhead box J1)
- HAVCR2 (hepatitis A virus cellular receptor 2)
- HMGB1 (high mobility group box 1)
- IFI35 (interferon induced protein 35)
- IL18 (interleukin 18)
- IL18R1 (interleukin 18 receptor 1)
- LAPTM5 (lysosomal protein transmembrane 5)
- LRRC19 (leucine rich repeat containing 19)
- NFKBIA (NFKB inhibitor alpha)
- NLRC3 (NLR family CARD domain containing 3)
- NLRP12 (NLR family pyrin domain containing 12)
- NMI (N-myc and STAT interactor)
- NR3C2 (nuclear receptor subfamily 3 group C member 2)
- PHB1 (prohibitin 1)
- PPM1B (protein phosphatase, Mg2+/Mn2+ dependent 1B)
- RBCK1 (RANBP2-type and C3HC4-type zinc finger containing 1)
- RELA (RELA proto-oncogene, NF-kB subunit)
- SASH1 (SAM and SH3 domain containing 1)
- SHARPIN (SHANK associated RH domain interactor)
- SPHK1 (sphingosine kinase 1)
- TCIM (transcriptional and immune response regulator)
- TNF (tumor necrosis factor)
- TNFRSF11A (TNF receptor superfamily member 11a)
- TNFSF11 (TNF superfamily member 11)
- TRAF1 (TNF receptor associated factor 1)
- TREM2 (triggering receptor expressed on myeloid cells 2)
- TRIM15 (tripartite motif containing 15)
- TRIM21 (tripartite motif containing 21)
- TRIM26 (tripartite motif containing 26)
- TRIM44 (tripartite motif containing 44)
- TRIM55 (tripartite motif containing 55)
- TRIM56 (tripartite motif containing 56)
- TRIP6 (thyroid hormone receptor interactor 6)
- VCP (valosin containing protein)

Identifier: GO:1901222
Synonyms: regulation of NIK/NF-kappaB cascade; regulation of NIK/NF-kappaB signaling; regulation of non-canonical NF-KB signaling; regulation of noncanonical NF-kappaB signaling; regulation of noncanonical nuclear factor kappaB (NF-kappaB) pathway
Parent terms: is a regulation of intracellular signal transduction
Regulates: regulates non-canonical NF-kappaB signal transduction
Child terms with annotated genes: negative regulation of non-canonical NF-kappaB signal transduction (19); positive regulation of non-canonical NF-kappaB signal transduction (32)
